# ribonucleoprotein granule

Organism: Gallus gallus
Source: Gene Ontology annotations
Aspect: cellular component
Further genes annotated only to more specific terms: 416
Evidence codes: IBA biological aspect of ancestor; IEA electronic annotation; ISS sequence or structural similarity

A non-membranous macromolecular complex containing proteins and translationally silenced mRNAs. RNA granules contain proteins that control the localization, stability, and translation of their RNA cargo. Different types of RNA granules (RGs) exist, depending on the cell type and cellular conditions.

Genes annotated directly (2):
- FASTKD2 (FAST kinase domains 2): is active in, IBA | located in, IEA
- TDRD7 (tudor domain containing 7): located in, IEA; ISS

Genes annotated directly: located in, IEA (10):
- DHX30 (DExH-box helicase 30)
- TRUB2 (TruB pseudouridine synthase family member 2)
- YTHDC2 (YTH domain containing 2)
- FASTKD5 (FAST kinase domains 5)
- LOC101749377 (heterogeneous nuclear ribonucleoprotein L-like)
- RPUSD3 (RNA pseudouridylate synthase domain containing 3)
- FXR1 (FMR1 autosomal homolog 1)
- DDX28 (DEAD-box helicase 28)
- GRSF1 (G-rich RNA sequence binding factor 1)
- RPUSD4 (RNA pseudouridylate synthase domain containing 4)

Genes annotated directly: is active in, IBA (4):
- FASTKD3 (FAST kinase domains 3)
- FASTK (Fas activated serine/threonine kinase)
- TBRG4 (transforming growth factor beta regulator 4)
- FASTKD1 (FAST kinase domains 1)

Identifier: GO:0035770
Synonyms: mRNP granule; RNP granule
Parent terms: is a intracellular membraneless organelle; is a supramolecular complex
Child terms with annotated genes: cytoplasmic ribonucleoprotein granule (147); nuclear ribonucleoprotein granule (284)
